Disease: autosomal dominant progressive external ophthalmoplegia 1
Species: Mus musculus
Database: Alliance of Genome Resources disease annotations
Description: A chronic progressive external ophthalmoplegia that has material basis in heterozygous mutation in the POLG gene on chromosome 15q26.1.
Identifier: DOID:0111521
Synonyms: PEOA1; progressive external ophthalmoplegia with mitochondrial DNA deletions, autosomal dominant, 1
Parent terms: is a autosomal dominant disease; is a chronic progressive external ophthalmoplegia
Evidence codes: IEA electronic annotation

Associated genes (1):
- Polg (polymerase (DNA directed), gamma): implicated via orthology, IEA based on POLG (Hsa)
